GO0017022 myosin binding
Mus musculus, miEAA, miRWalk GO mature

microRNAs (17):
mmu-miR-19b-3p, mmu-miR-16-5p, mmu-miR-133a-5p, mmu-miR-340-5p, mmu-miR-155-5p, mmu-miR-17-5p, mmu-miR-124-3p, mmu-miR-297a-5p, mmu-miR-136-5p, mmu-miR-541-5p, mmu-miR-181a-5p, mmu-miR-149-5p, mmu-miR-96-5p, mmu-miR-7b-5p, mmu-miR-9-5p, mmu-miR-133a-3p, mmu-miR-425-5p
